# maintenance of protein location in cell

Organism: Mus musculus
Source: Gene Ontology annotations
Aspect: biological process
Evidence codes: IEA electronic annotation; IMP mutant phenotype; ISO sequence orthology; ISS sequence or structural similarity

Any process in which a protein is maintained in a specific location within, or in the membrane of, a cell, and is prevented from moving elsewhere.

Genes annotated directly (8):
- Ank3 (ankyrin 3, epithelial): involved in, ISO
- Cav1 (caveolin 1, caveolae protein): involved in, ISO
- Tnrc6a (trinucleotide repeat containing 6a): acts upstream of or within, ISS PMID:15494374
- Rit2 (Ras-like without CAAX 2): involved in, IEA; ISO
- Dbn1 (drebrin 1): acts upstream of or within, IMP PMID:15084279
- Mprip (myosin phosphatase Rho interacting protein): involved in, ISO
- Mdfi (MyoD family inhibitor): involved in, IEA; ISO
- Cd4 (CD4 antigen): acts upstream of or within, ISO PMID:15128768

Further genes annotated to more specific terms (55):
- Adcy6 (adenylate cyclase 6)
- Akt1 (Akt serine/threonine kinase 1)
- Arl2 (ADP-ribosylation factor-like 2)
- Arl2bp (ADP-ribosylation factor-like 2 binding protein)
- Bard1 (BRCA1 associated RING domain 1)
- Bbs4 (Bardet-Biedl syndrome 4)
- Ccdc88a (coiled coil domain containing 88A)
- Cdk5 (cyclin dependent kinase 5)
- Ciz1 (CDKN1A interacting zinc finger protein 1)
- Cog7 (component of oligomeric golgi complex 7)
- Csprs (component of Sp100-rs)
- Erlec1 (endoplasmic reticulum lectin 1)
- Fam76b (family with sequence similarity 76, member B)
- Fkrp (fukutin related protein)
- Frey1 (Frey regulator of sperm-oocyte fusion 1)
- Gja1 (gap junction protein, alpha 1)
- Golph3 (golgi phosphoprotein 3)
- Grik5 (glutamate receptor, ionotropic, kainate 5 (gamma 2))
- Grk2 (G protein-coupled receptor kinase 2)
- Hdac3 (histone deacetylase 3)
- Hk1 (hexokinase 1)
- Hk2 (hexokinase 2)
- Hnrnpu (heterogeneous nuclear ribonucleoprotein U)
- Hspa5 (heat shock protein family A (Hsp70) member 5)
- Insig1 (insulin induced gene 1)
- Insig2 (insulin induced gene 2)
- Kdelr1 (KDEL (Lys-Asp-Glu-Leu) endoplasmic reticulum protein retention receptor 1)
- Kdelr2 (KDEL (Lys-Asp-Glu-Leu) endoplasmic reticulum protein retention receptor 2)
- Kdelr3 (KDEL (Lys-Asp-Glu-Leu) endoplasmic reticulum protein retention receptor 3)
- Morc3 (microrchidia 3)
- Nr5a1 (nuclear receptor subfamily 5, group A, member 1)
- Os9 (amplified in osteosarcoma)
- Park7 (Parkinson disease (autosomal recessive, early onset) 7)
- Pck1 (phosphoenolpyruvate carboxykinase 1, cytosolic)
- Pgr (progesterone receptor)
- Pink1 (PTEN induced putative kinase 1)
- Pkp2 (plakophilin 2)
- Pml (promyelocytic leukemia)
- Rangap1 (RAN GTPase activating protein 1)
- Rer1 (retention in endoplasmic reticulum sorting receptor 1)
- Skp1 (S-phase kinase-associated protein 1)
- Sorl1 (sortilin-related receptor, LDLR class A repeats-containing)
- Sp100 (nuclear antigen Sp100)
- Srgn (serglycin)
- Sufu (SUFU negative regulator of hedgehog signaling)
- Sun1 (Sad1 and UNC84 domain containing 1)
- Sun2 (Sad1 and UNC84 domain containing 2)
- Supt7l (SPT7-like, STAGA complex gamma subunit)
- Syne1 (spectrin repeat containing, nuclear envelope 1)
- Taf3 (TATA-box binding protein associated factor 3)
- Taf8 (TATA-box binding protein associated factor 8)
- Tmed2 (transmembrane p24 trafficking protein 2)
- Topors (topoisomerase I binding, arginine/serine-rich)
- Tspo (translocator protein)
- Txn1 (thioredoxin 1)

Identifier: GO:0032507
Parent terms: is a maintenance of protein location; is a maintenance of location in cell
Child terms with annotated genes: maintenance of protein location in mast cell secretory granule (1); maintenance of protein location in T cell secretory granule (1); protein retention in Golgi apparatus (3); maintenance of protein localization in organelle (48); maintenance of protein location in membrane (3); maintenance of protein localization at cell tip (1)
